dynorphin receptor activity
Sus scrofa, Gene Ontology annotations

Combining with a dynorphin peptide, and transmitting the signal across the membrane by activating an associated G-protein. Dynorphin is any opioid peptide that is generated by cleavage of the precursor protein prodynorphin.

Identifier: GO:0038048
Parent terms: is a G protein-coupled opioid receptor activity; is a G protein-coupled peptide receptor activity
Aspect: molecular function
Evidence codes: IBA biological aspect of ancestor; IEA electronic annotation

Genes annotated directly (1):
- OPRK1 (opioid receptor kappa 1): enables, IEA; IBA
